# trans-Golgi network transport vesicle

Organism: Homo sapiens
Source: Harmonizome dataset GO Cellular Component Annotations 2023
Set type: cellular component
Association: gene-cellular component associations from curated gene annotations
Measurement: association by literature curation

A vesicle that mediates transport between the trans-Golgi network and other parts of the cell. (Gene Ontology, GO_0030140)

Genes (16):
IGF2R TMED10 ATP7A RAB8B FURIN RAB27B GOPC SPG21 TMED9 STEAP2 RAB13 RAB12 RAB14 TGOLN2 RAB8A RASSF9

Link: http://amigo.geneontology.org/amigo/term/GO:0030140
